mitochondrial double-strand break repair via homologous recombination
Arabidopsis thaliana, Gene Ontology annotations

The repair of a double-strand break in mitochondrial DNA in which the broken DNA molecule is repaired using homologous sequences.

Identifier: GO:0097552
Synonyms: mtDSB repair via homologous recombination
Parent terms: is a recombinational repair; is a mitochondrial double-strand break repair
Aspect: biological process
Evidence codes: IBA biological aspect of ancestor; IMP mutant phenotype

Genes annotated directly (2):
- MRE11 (DNA repair and meiosis protein (Mre11)): involved in, IBA
- AT1G31760 (SWIB/MDM2 domain superfamily protein): acts upstream of or within, IMP PMID:28420746
